Organism: Homo sapiens
Source: Enrichr library Virus-Host PPI P-HIPSTer 2020
Set type: human proteins that interact, or are predicted to interact, with a virus or viral protein
Resource: http://phipster.org/

Genes (53):
- BAG3 (BAG cochaperone 3)
- H2AJ (H2A.J histone)
- POU2F1 (POU class 2 homeobox 1)
- ACTN1 (actinin alpha 1)
- STAT3 (signal transducer and activator of transcription 3)
- EZR (ezrin)
- UBD (ubiquitin like modifier D)
- CUL3 (cullin 3)
- TP53 (tumor protein p53)
- H2AX (H2A.X variant histone)
- ACTN4 (actinin alpha 4)
- GSK3B (glycogen synthase kinase 3 beta)
- PSMD1 (proteasome 26S subunit, non-ATPase 1)
- ACBD7 (acyl-CoA binding domain containing 7)
- UBC (ubiquitin C)
- CTNNB1 (catenin beta 1)
- HSPA4 (heat shock protein family A (Hsp70) member 4)
- HBM (hemoglobin subunit mu)
- H2AC11 (H2A clustered histone 11)
- PLS3 (plastin 3)
- VCP (valosin containing protein)
- GRB2 (growth factor receptor bound protein 2)
- RAD23B (RAD23 nucleotide excision repair protein B)
- CDK2 (cyclin dependent kinase 2)
- H2AC18 (H2A clustered histone 18)
- SMARCA5 (SNF2 related chromatin remodeling ATPase 5)
- APP (amyloid beta precursor protein)
- H2AC25 (H2A clustered histone 25)
- YWHAZ (tyrosine 3-monooxygenase/tryptophan 5-monooxygenase activation protein zeta)
- H2AC12 (H2A clustered histone 12)
- TRIB3 (tribbles pseudokinase 3)
- ALB (albumin)
- CD8A (CD8 subunit alpha)
- SKP1 (S-phase kinase associated protein 1)
- H2AC4 (H2A clustered histone 4)
- ING2 (inhibitor of growth family member 2)
- H2AC14 (H2A clustered histone 14)
- ELAVL1 (ELAV like RNA binding protein 1)
- NPM1 (nucleophosmin 1)
- EGFR (epidermal growth factor receptor)
- YWHAQ (tyrosine 3-monooxygenase/tryptophan 5-monooxygenase activation protein theta)
- SQSTM1 (sequestosome 1)
- CUL1 (cullin 1)
- H2AC1 (H2A clustered histone 1)
- BRCA1 (BRCA1 DNA repair associated)
- H2AC20 (H2A clustered histone 20)
- ATP1B1 (ATPase Na+/K+ transporting subunit beta 1)
- ATM (ATM serine/threonine kinase)
- ESR1 (estrogen receptor 1)
- SUMO2 (small ubiquitin like modifier 2)
- MSN (moesin)
- H2AC7 (H2A clustered histone 7)
- H2AC6 (H2A clustered histone 6)

Set: Coxsackievirus A1 3D
